Organism: Homo sapiens
Source: Probes & Drugs

Targets (4):
- MAPK13 (mitogen-activated protein kinase 13): biochemical pActivity 7.1
- MAPK12 (mitogen-activated protein kinase 12): biochemical pActivity 7.1
- MAPK14 (mitogen-activated protein kinase 14): biochemical pActivity 7.1
- MAPK11 (mitogen-activated protein kinase 11): biochemical pActivity 7.1

Compound: VK-19911
